cytoskeleton-dependent cytokinesis
Aspergillus nidulans FGSC A4, Gene Ontology annotations

A cytokinesis that involves the function of a set of proteins that are part of the microfilament or microtubule cytoskeleton.

Identifier: GO:0061640
Parent terms: is a cytokinesis
Child terms with annotated genes: mitotic cytokinesis (22); assembly of actomyosin apparatus involved in cytokinesis (12); contractile ring contraction (4); actomyosin contractile ring organization (15)
Aspect: biological process
Evidence codes: IBA biological aspect of ancestor

Genes annotated directly: involved in, IBA (6):
ANIA_08270, aspA, aspB, aspC, aspD, aspE

Further genes annotated to more specific terms (26):
- ANIA_09463 (putative Ras GTPase activating protein)
- ANIA_04369 (guanine nucleotide exchange factor)
- ANIA_06288 (protein mobA)
- acnA
- ANIA_06732 (putative cytokinesis EF-hand protein Cdc4)
- ste20
- ANIA_07707 (alpha-actinin, sarcomeric (f-actin cross linking protein))
- ANIA_00113 (protein bud3)
- ANIA_04685 (putative RAS small monomeric GTPase (Rsr1))
- kin1 (protein kin1)
- ANIA_05403 (uncharacterized protein)
- chsA (chitin synthase class I)
- ANIA_04963 (formin-binding protein HOF1)
- ANIA_00715 (survivin)
- rhoC
- sepA
- ANIA_05686 (tropomyosin tpmA)
- ANIA_03445 (putative chitin synthase activator (Chs3))
- ANIA_02447 (protein artE)
- sepH
- myoA
- ANIA_00267 (putative calmodulin)
- pfy1 (profilin)
- ANIA_08831 (amphiphysin-like protein RVS161)
- ANIA_04706 (type II myosin)
- ANIA_11104 (WASP family protein)
